# ImmR iModulon

Organism: Bacillus subtilis 168
Source: iModulonDB, dataset modulome
Method: independent component analysis of an RNA expression compendium
Expression variance explained: 1.48%

Member genes:
- xis (BSU_04830): excisionase
- ydzL (BSU_04839): unknown [Function unknown]
- ydcO (BSU_04840): unknown
- BSU_04849: ICEBs1 mobile element: hypothetical protein
- ydcP (BSU_04850): helicase processivity factor
- ydcQ (BSU_04860): coupling protein, part of the type IV secretion system for DNA transfer [Cell cycle control and cell division]
- nicK (BSU_04870): DNA relaxase, similar to transposon protein [Replication, recombination and repair]
- ydcS (BSU_04880): unknown
- ydcT (BSU_04890): unknown
- yddA (BSU_04900): unknown [Function unknown]
- conB (BSU_04910): part of the ICEBs1 conjugation machinery [Function unknown]
- conC (BSU_04920): part of the ICEBs1 conjugation machinery [Function unknown]
- conD (BSU_04930): part of the ICEBs1 conjugation machinery [Function unknown]
- conE (BSU_04940): ATPase, part of the type IV secretion system for DNA transfer [Function unknown]
- yddF (BSU_04950): unknown
- conG (BSU_04960): part of the ICEBs1 conjugation machinery [Function unknown]
- yddI (BSU_04980): unknown [Function unknown]

Regulator: ImmR
Category: Cellular Processes
Overlap with the known regulon: precision 94%, recall 89%
